# phospholipid dephosphorylation

Organism: Gallus gallus
Source: Gene Ontology annotations
Aspect: biological process
Evidence codes: IBA biological aspect of ancestor; IEA electronic annotation

The process of removing one or more phosphate groups from a phosphorylated lipid, any member of a group of substances soluble in lipid solvents but only sparingly soluble in aqueous solvents.

Genes annotated directly (2):
- PLPP1 (phospholipid phosphatase 1): involved in, IEA
- A0A8V0YSP1: involved in, IEA

Genes annotated directly: involved in, IBA (5):
PLPPR1, PLPPR3, PLPPR4, PLPPR5, SGPP2

Genes annotated directly: involved in, IBA; IEA (4):
- EPHX2 (epoxide hydrolase 2)
- PLPP2 (phospholipid phosphatase 2)
- PLPP4 (phospholipid phosphatase 4)
- PLPP5 (phospholipid phosphatase 5)

Further genes annotated to more specific terms (29):
INPPL1A BPNT1 MTMR9LP MTMR8 INPP5E OCRL MTMR4 IMPAD1 INPP5J INPP5F MTMR2 INPP1 TMEM55A IMPA1 MTMR6 SYNJ1 INPP5A INPP5D SYNJ2 PIP4P1 FIG4 INPPL1B PTEN INPP5K INPP5B
IMPA2 MTMR7 MTMR1 MTMR3

Identifier: GO:0046839
Parent terms: is a dephosphorylation; is a lipid modification
Child terms with annotated genes: phosphatidylinositol dephosphorylation (29)
